Organism: Danio rerio
Source: ZFIN single-gene phenotypes, by affected structure or process
Aspect: biological process

Genes whose perturbation gives this phenotype (1):
- ddx11 (DEAD/H-box helicase 11): (decreased process quality) WT + MO2-ddx11 ZDB-PUB-150620-6; (decreased process quality) WT + MO1-ddx11 ZDB-PUB-150620-6

Phenotype: regulation of transcription of nucleolar large rRNA by RNA polymerase I
Any process that modulates the frequency, rate or extent of transcription of nuclear large rRNA mediated by RNA polymerase I.
Identifier: GO:1901836
Synonyms: regulation of transcription of nuclear large rRNA transcript from RNA polymerase I promoter; regulation of transcription of nuclear rRNA large Pol I transcript
Parent terms: is a regulation of transcription by RNA polymerase I
Regulates: regulates nucleolar large rRNA transcription by RNA polymerase I
